gastro-intestinal system smooth muscle contraction
Danio rerio, Gene Ontology annotations

A process in which force is generated within smooth muscle tissue, resulting in a change in muscle geometry. This process occurs in the gastro-intestinal system. Force generation involves a chemo-mechanical energy conversion step that is carried out by the actin/myosin complex activity, which generates force through ATP hydrolysis. The gastro-intestinal system generally refers to the digestive structures stretching from the mouth to anus, but does not include the accessory glandular organs (liver, pancreas and biliary tract).

Identifier: GO:0014831
Parent terms: is a smooth muscle contraction
Child terms with annotated genes: intestine smooth muscle contraction (1); esophagus smooth muscle contraction (2)
Aspect: biological process
Evidence codes: IMP mutant phenotype

Genes annotated directly (1):
- kita (KIT proto-oncogene, receptor tyrosine kinase a): acts upstream of or within, IMP PMID:23297728

Further genes annotated to more specific terms (3):
sulf2b, sulf2a, ptger3
